Organism: Homo sapiens
Source: DisGeNET, all sources
Class: Disease or Syndrome

Score 0.3 or more (3):
- TLR2 (toll like receptor 2)
- GJB2 (gap junction protein beta 2)
- CXCL8 (C-X-C motif chemokine ligand 8)

Score 0.1 to 0.3 (31):
TP63, PAX6, GJB6, NLRP3, ALOX12B, COL7A1, DDB2, ERCC2, ERCC3, ERCC4, ERCC5, ERCC6, FGFR2, NTRK1, PLEC, POLH, ZEB1, TGM1, WAS, WIPF1, XPA, XPC, IKBKG, CRLF1, ABCA12,
MBTPS2, ALOXE3, NOD2, CERS3, PNPLA1, NIPAL4

Score below 0.1, mostly text-mined (122):
- IL1B (interleukin 1 beta)
- TLR4 (toll like receptor 4)
- IL17A (interleukin 17A)
- HMGB1 (high mobility group box 1)
- IL6 (interleukin 6)
- OLR1 (oxidized low density lipoprotein receptor 1)
- CLEC7A (C-type lectin domain containing 7A)
- CASP1 (caspase 1)
- IL10 (interleukin 10)
- MYD88 (MYD88 innate immune signal transduction adaptor)
- TNF (tumor necrosis factor)
- TSLP (thymic stromal lymphopoietin)
- AQP6 (aquaporin 6)
- CFTR (CF transmembrane conductance regulator)
- GJA1 (gap junction protein alpha 1)
- CXCL1 (C-X-C motif chemokine ligand 1)
- KIF22 (kinesin family member 22)
- MIF (macrophage migration inhibitory factor)
- S100A8 (S100 calcium binding protein A8)
- CCL2 (C-C motif chemokine ligand 2)
- TAT (tyrosine aminotransferase)
- THBS1 (thrombospondin 1)
- VIP (vasoactive intestinal peptide)
- CLEC4E (C-type lectin domain family 4 member E)
- IL23A (interleukin 23 subunit alpha)
- TLR9 (toll like receptor 9)
- AIRE (autoimmune regulator)
- APOE (apolipoprotein E)
- ARSA (arylsulfatase A)
- ATF4 (activating transcription factor 4)
- AZGP1 (alpha-2-glycoprotein 1, zinc-binding)
- BCL2 (BCL2 apoptosis regulator)
- TSPO (translocator protein)
- CALCA (calcitonin related polypeptide alpha)
- CAMP (cathelicidin antimicrobial peptide)
- CASP3 (caspase 3)
- CASP9 (caspase 9)
- CAT (catalase)
- CD38 (CD38 molecule)
- CHI3L1 (chitinase 3 like 1)
- CHRM3 (cholinergic receptor muscarinic 3)
- CNTF (ciliary neurotrophic factor)
- CRK (CRK proto-oncogene, adaptor protein)
- MAPK14 (mitogen-activated protein kinase 14)
- DEFB1 (defensin beta 1)
- FLG (filaggrin)
- MTOR (mechanistic target of rapamycin kinase)
- IKBKB (inhibitor of nuclear factor kappa B kinase subunit beta)
- CXCR2 (C-X-C motif chemokine receptor 2)
- IL12B (interleukin 12B)
- IL13RA2 (interleukin 13 receptor subunit alpha 2)
- KLHL27 (kelch like family member 27)
- IRAK1 (interleukin 1 receptor associated kinase 1)
- ITGAM (integrin subunit alpha M)
- KRT14 (keratin 14)
- LTF (lactotransferrin)
- MIP (major intrinsic protein of lens fiber)
- MMP12 (matrix metallopeptidase 12)
- MPO (myeloperoxidase)
- NFKB1 (nuclear factor kappa B subunit 1)
- NGF (nerve growth factor)
- TNFRSF11B (TNF receptor superfamily member 11b)
- PECAM1 (platelet and endothelial cell adhesion molecule 1)
- SERPINF1 (serpin family F member 1)
- PLA2G1B (phospholipase A2 group IB)
- PLA2G2A (phospholipase A2 group IIA)
- POLR2B (RNA polymerase II subunit B)
- MAPK1 (mitogen-activated protein kinase 1)
- MAPK8 (mitogen-activated protein kinase 8)
- PROX1 (prospero homeobox 1)
- CCL3 (C-C motif chemokine ligand 3)
- CXCL12 (C-X-C motif chemokine ligand 12)
- SPP1 (secreted phosphoprotein 1)
- ABCC8 (ATP binding cassette subfamily C member 8)
- MAP3K7 (mitogen-activated protein kinase kinase kinase 7)
- TGFB1 (transforming growth factor beta 1)
- TLR1 (toll like receptor 1)
- TMSB4X (thymosin beta 4 X-linked)
- TPT1 (tumor protein, translationally-controlled 1)
- NR2C2 (nuclear receptor subfamily 2 group C member 2)
- VEGFA (vascular endothelial growth factor A)
- VEGFC (vascular endothelial growth factor C)
- TRPV1 (transient receptor potential cation channel subfamily V member 1)
- WNT5A (Wnt family member 5A)
- YWHAZ (tyrosine 3-monooxygenase/tryptophan 5-monooxygenase activation protein zeta)
- CXCR4 (C-X-C motif chemokine receptor 4)
- AIMP2 (aminoacyl tRNA synthetase complex interacting multifunctional protein 2)
- PLA2G6 (phospholipase A2 group VI)
- TNFSF10 (TNF superfamily member 10)
- GRAP2 (GRB2 related adaptor protein 2)
- ISG15 (ISG15 ubiquitin like modifier)
- AHSA1 (activator of HSP90 ATPase activity 1)
- SPINT2 (serine peptidase inhibitor, Kunitz type 2)
- IL24 (interleukin 24)
- PANX1 (pannexin 1)
- SUMF2 (sulfatase modifying factor 2)
- RNF19A (ring finger protein 19A, RBR E3 ubiquitin protein ligase)
- POLDIP2 (DNA polymerase delta interacting protein 2)
- IL36RN (interleukin 36 receptor antagonist)
- HERC5 (HECT and RLD domain containing E3 ubiquitin protein ligase 5)
- SIRT6 (sirtuin 6)
- TREM2 (triggering receptor expressed on myeloid cells 2)
- TREM1 (triggering receptor expressed on myeloid cells 1)
- SMOX (spermine oxidase)
- NUDT11 (nudix hydrolase 11)
- FBXW7 (F-box and WD repeat domain containing 7)
- NLRC4 (NLR family CARD domain containing 4)
- IL21 (interleukin 21)
- SIGIRR (single Ig and TIR domain containing)
- TIPE2 (TNF alpha induced protein 8 like 2)
- TRIM8 (tripartite motif containing 8)
- IL17RC (interleukin 17 receptor C)
- ABCC11 (ATP binding cassette subfamily C member 11)
- UBE3B (ubiquitin protein ligase E3B)
- NLRP12 (NLR family pyrin domain containing 12)
- PLB1 (phospholipase B1)
- NLRC3 (NLR family CARD domain containing 3)
- VWA3B (von Willebrand factor A domain containing 3B)
- MIR183 (microRNA 183)
- KTCN2 (Keratoconus 2)
- MIR451A (microRNA 451a)
- RNA18SN5 (RNA, 18S ribosomal N5)

Disease: Keratitis
UMLS: C0022568
